# pyruvate dehydrogenase complex

Organism: Danio rerio
Source: Gene Ontology annotations
Aspect: cellular component
Evidence codes: IBA biological aspect of ancestor; IEA electronic annotation

A multi-enzyme complex that catalyzes the oxidative decarboxylation of pyruvate to form acetyl-CoA. The complex comprises multiple copies of three enzymes referred to as E1, E2 and E3: pyruvate dehydrogenase (E1, which may be a homodimer or a heterotetramer of two alpha and two beta subunits, depending on species), dihydrolipoamide S-acetyltransferase (E2), and dihydrolipoamide dehydrogenase (E3). Additional proteins may also be present.

Genes annotated directly (2):
- pdha1b (pyruvate dehydrogenase E1 subunit alpha 1b): part of, IBA
- pdhx (pyruvate dehydrogenase complex component X): part of, IEA; IBA

Identifier: GO:0045254
Synonyms: pyruvate dehydrogenase complex (lipoamide)
Parent terms: is a alpha-ketoacid dehydrogenase complex; is a acetyltransferase complex
